Organism: Mus musculus
Source: TFLink, small- and large-scale evidence

Targets (3):
- Ctnnb1 (catenin beta 1)
- Maoa (monoamine oxidase A)
- Ucp2 (uncoupling protein 2 (mitochondrial, proton carrier))

Transcription factor: Per2 (period circadian clock 2)
